# transmedullary neuron ChaTmnew3

Organism: Drosophila melanogaster
Source: Alliance of Genome Resources curated wild-type expression

Transmedullary neuron that terminates in lobula layer 1. It also has arborizations in medulla layers M4, M5, M7, M8 and M9. It is a cholinergic neuron (Varija Raghu et al., 2011).

Genes expressed here (1):
- ChAT (Choline acetyltransferase): (adult stage, in situ reporter) PMID:21120933

Identifier: FBbt:00110079
Synonyms: ChaTmnew3
Parent terms: is a transmedullary neuron; is a adult cholinergic neuron
